Gene list: collagen type i trimer
Species: Homo sapiens
Database: Harmonizome dataset COMPARTMENTS Text-mining Protein Localization Evidence Scores
Description: A collagen trimer containing alpha(I) chains. The most common form of type I collagen is a heterotrimer containing two alpha1(I) chains and one alpha2(I) chain; homotrimers containing three alpha1(I) chains are also found. Type I collagen triple helices associate to form banded fibrils. (Gene Ontology, GO_0005584)
Set type: cellular component
Association: protein-cellular component associations from automated text-mining of biomedical literature
Measurement: association by text-mining

Genes (218):
BGLAP, FN1, ALPL, ALPG, ALPP, SPP1, ACAN, TGFB1, RUNX2, MMP1, DCN, IBSP, COL1A1, MMP2, SPARC, TIMP1, MMP13, BMP2, BGN, CCN2, COL1A2, SP7, TNC, SOX9, MMP9,
VCAN, COMP, FGF2, SMAD2, BMP7, SEBOX, DSPP, TNMD, TIMP2, SERPINH1, TNFRSF11B, IVD, MMP3, PTH, MMP14, TGFB3, IGF1, CD44, VWF, ALB, MMP8, TGFB2, CTHRC1, SMAD3, FMOD,
ACE, LUM, ELN, GDF6, COL3A1, IL6, SMAD7, SERPINE1, BMP4, LOX, DDR2, PDGFB, TGFBR2, TNFSF11, COL2A1, ITGA2, ITGB1, ADAMTS14, CRTAP, COL10A1, VEGFA, TIMP4, TIMP3, BMP1, CDH1,
ADAMTS5, DDR1, GDF7, CD68, CTSK, EDA, IL1B, P3H1, FGF1, KERA, TNF, THY1, CCN3, PTHLH, DMP1, CD34, DLX5, ACP3, ACTB, ITGA1, ACTG1, AGTR1, MGP, HHIPL2, GAPDH,
FBN1, TGFBR1, SOST, ITGA5, MUL1, COL14A1, IHH, PPARG, BMP6, AMBN, PRG4, PCNA, HBA1, HAS2, HBA2, PCOLCE, VCL, INS, CMA1, RFX5, SMAD5, ADAMTS4, GP6, PTGS2, ACTA1,
NR3C2, POSTN, JUN, IFNA6, CXCL12, VCAM1, CCL2, SMAD4, SDC2, GDF5, S100A4, DKK1, NANOG, VDR, TNNC1, GDF2, TRAM2, AKT1, NPPA, IL13, LGALS3, GOT2, MMP7, POLR2H, CYP2E1,
PCOLCE2, GJA1, EDN1, SOX5, FOXF1, CCN5, PAX1, PRELP, ITGA4, BUD31, F8, GREM1, CCN6, AGT, ITGAM, ACE2, TSPO, CDH2, TERT, FGF7, CHAD, IL1A, IGFBP3, LEP, MEPE,
ITIH2, B4GALT7, ICAM1, PCBP3, IGFBP5, MCAM, CALCR, SHOX2, KRT10, CSN1S1, GOT1, FBLN2, MPHOSPH9, SIN3B, MAPK3, SCX, AMELX, SRC, MGAM, PLG, ERAS, AMELY, FKBP10, MIA, PLAU,
CD36, PLCL1, NMUR1, FOS, CIITA, MMP12, HEMGN, DGKZ, FBRS, CXCL8, CRP, CEMP1, ILK, TWIST2, MMP16, PTH1R, FABP4, SLC39A13
